Gene set: HSOS1
Species: Homo sapiens
Database: Harmonizome dataset DepMap CRISPR Gene Dependency
Link: https://depmap.org/portal/cell_line/ACH-002069
Set type: cell line
Association: gene-cell line associations by sensitivity of cell line to gene knockdown
Measurement: relative cell proliferation

Genes (535):
SIX2, KIAA1549, SLC39A13, SUFU, PEMT, SUSD3, KBTBD4, TULP4, ADGRA2, STK24, DDC, NLRP8, LRRC75A, CENPV, FBXW10B, PLD6, TRAM2, SNTB1, TRPV2, MYBPC3, ISM2, KLHL13, POMT2, ADORA2B, KRT39,
SNX20, PLEKHG7, MPDZ, ADGRG6, RNF166, CD33, TRIM26, TMEM69, RAB8A, CDH11, HECW2, MYH1, CDK5R2, TRIM56, TNFRSF13B, TPM3, PPM1E, TTC38, CHRM4, TRIM60, KCNJ8, F2, MARK1, N4BP1, CHCT1,
LGR4, MDK, ZSWIM7, DDB2, RBM3, RUSF1, GALR3, WDR27, MAP6, ADGRE5, AARD, KHNYN, RAB11FIP5, MYH8, SLC22A4, CBX8, MSTN, CCDC136, TNRC18, NEBL, MAMSTR, HOXA13, MBD4, PRPF40B, EVC,
PSKH1, CRY2, DRG2, SEC23IP, NUDT16, AKR1B1, PDGFRA, GOLIM4, KIF27, MPP4, DOC2A, CHD6, KLK12, FNDC3B, TP53I11, RFPL1, GARIN1A, PDGFRB, WNK3, AHSG, CLSTN3, FAM181B, HKDC1, PIGL, FBXW8,
SPATS1, POMT1, MACROH2A2, TULP1, RUNX2, SMC1B, GALNT11, TRPS1, NT5M, CALCOCO1, BPGM, SRR, HPCA, RSRC1, IFT74, CDRT15L2, HSPA4, CDH8, IL1B, PLSCR5, ARFGAP2, DMD, IMPDH1, SCMH1, TRMT2B,
CNNM3, KCNK15, AMIGO3, ABHD18, CEP15, SEC24A, JRKL, FKBP1B, CDS1, ABI3, FBXO17, IRGC, PPP1R35, RLF, KIAA0232, SIRPD, SLC35E4, MSH3, IGFBPL1, ARV1, ANKRA2, EVA1B, GHRL, CPN1, MOCS2,
SYTL2, POU4F2, TUBB6, FAM124B, OR4K17, ABCA13, TGM1, ZNF362, INSR, WNT7B, UNC13D, LHX2, RAD52, KATNIP, SSMEM1, SH2D4A, SERPINB6, AP1M1, LMBRD2, CYP2D6, ZNF551, UBXN2A, LRRC63, ITIH3, SYCP1,
EDA, NRG1, TH, PDLIM5, RASL11A, GLS2, NYNRIN, ADRA2B, PEAK1, GSTM1, PTGR2, VAT1, SH3RF1, CRISPLD1, IL2RB, TMEM238, FAT4, DTNBP1, TMEM106B, RAG1, RASIP1, TRAPPC12, RHBDD3, TMEM102, PLXNC1,
HAAO, BCAS3, BMP6, SMDT1, SIKE1, HDAC5, ATAD2, ACTN2, TP53BP2, SCCPDH, MARCHF3, PLA2G15, DIPK1B, TMEM185A, OTUD1, SGMS1, OPN1SW, ACCS, MSL3, RAP1GAP2, LRP1, GJC2, ACBD3, ADAMTS18, AKAP3,
OR8G5, PODXL2, ZNF479, NOL3, FAM162A, CCL22, HNRNPUL2, EFCAB3, CCDC182, MGARP, NEUROG3, ETV7, SAR1A, TTBK1, IGDCC4, SNAI1, SIGLEC6, CCL23, LHX6, PIGC, ZNF84, CCDC33, ALDH9A1, CNTNAP3, MRI1,
LUC7L2, MEI1, MAP7D1, RASL10B, ARHGAP44, PAQR7, PCDHA11, ITGA4, TRAK2, TTC19, UBXN1, LRP5, USP6, IRGQ, SEMA4G, STEAP1, SPATA9, SLC22A1, HOXB3, MPRIP, GLUD1, HOXB5, SCIMP, XBP1, HARBI1,
PTAFR, MORN4, XYLT1, SMYD3, TBXA2R, CITED4, ARFGEF2, ZBTB45, SEC61A2, TGFBI, OPALIN, APOBEC3C, DGAT2, CNPY2, LIN28A, SURF4, LY75, RER1, GSC, RASL10A, SSH3, LBX1, KBTBD11, SPINK8, PPARA,
RNH1, PLEKHA7, TRIQK, CNTD1, KAZALD1, GCAT, AZIN2, C1orf210, PAGE2, MRTFA, CBFB, KCNC4, LAMTOR5, DST, IRAK2, ZNF556, ZNF287, REEP2, C1GALT1, EDEM1, TRAPPC2L, EREG, ZNF524, ARG1, MAGEA12,
TRIM31, TGFB1, AKAP13, FOXB2, PCDHGC3, ARHGEF10L, OR2T6, OR5M11, TLR1, RAB1A, TBC1D28, ZNF48, GDA, IGF2R, PRIMA1, ZFYVE28, SSPN, FGA, PRR23C, ARTN, SNX6, RAI1, TRPV5, TRIM25, PAK1,
SLC25A24, RFESD, FAM217A, ST6GALNAC1, TFE3, PACSIN3, ZNF414, OR2A2, MIEF2, EXOC4, CTXN2, JPH3, C14orf119, CNIH1, NYX, CCND3, ABHD14A, RAP1GAP, LEFTY2, CLK1, CNIH4, L3HYPDH, ADAMTS12, UFSP1, SNX22,
RASA4, CCDC150, KIAA0930, TKFC, TMC8, TMEM213, PPP4R3A, IL11, OR13G1, WASHC4, NTMT2, UBAP1L, CNEP1R1, CLK4, REV1, C1orf122, BSN, TMC2, MT1M, GID4, MARCHF1, SLC35D2, PKDREJ, SRPK1, H1-6,
ZNF660, TCEANC2, HCRTR1, SLC16A7, USP27X, SFXN3, NCS1, DTNB, C1QTNF4, PCDHGB7, WDR6, COLGALT1, ZG16B, TRAPPC13, CCL14, KCTD17, NAGS, TREML2, CATSPER4, CLEC2L, STX3, FBXO30, TSPAN33, ALPL, SLC6A9,
SLC6A8, RTL10, ITGA6, KCTD6, KDM3A, SMUG1, DNASE1, SPZ1, SRSF4, NFIC, SBF1, SLC35C1, MCCC2, SLCO1B3, CFAP418, CABP7, CDIP1, PREX1, NUDT19, USP11, CDK5RAP3, SETD5, BID, RCN2, FUT8,
CA8, SLC12A3, TMEM25, KL, PPM1H, ZNF813, CHST10, STT3B, PIGX, KLHL27, CNKSR1, PRUNE2, OR5D18, LAMC3, HOXA5, FBXO43, RNF182, RMND5A, OSCAR, CLDN7, PSRC1, LTB4R, AP4B1, NPNT, HIPK3,
SH3GLB2, ANKRD29, PLCD1, CTNND2, ZNF668, TTN, SYT6, SPOCK2, GNA13, IQSEC2, SACK1C, ANXA5, BRWD1, FXYD5, ACER1, FBXO31, PPM1M, GDF11, OTOL1, AKIRIN1, CBLL1, B2M, ZNF589, RASSF8, APOE,
DIRAS3, EGR2, PHYH, ENPP2, ITPKB, ADGRG1, GPD1, SLC18A3, AK5, ENDOG, CTNNB1, BSDC1, EN1, GNA14, ZNRF4, CAMK2G, SULT2B1, JCHAIN, CIMAP1B, OR2J2, CNTLN, STRIP1, TRPC3, SELENOM, PILRA,
BMP8A, TMEM138, ARMC5, PIK3CB, KIF20B, UBE2Q2, UBL4B, HYAL1, CKMT2, TMEM181
